dorsal oblique muscle cell
Drosophila melanogaster, Alliance of Genome Resources curated wild-type expression

Any muscle cell (FBbt:00005074) that is part of some dorsal oblique muscle (FBbt:00058300).

Identifier: FBbt:00000467
Parent terms: is a oblique muscle cell; is a larval internal muscle cell; part of dorsal oblique muscle
Child terms with annotated genes: mesothoracic dorsal oblique muscle cell (3); metathoracic dorsal oblique muscle cell (3); A1-7 dorsal oblique muscle cell (6); muscle cell of dorsal oblique muscle 1 (6); muscle cell of dorsal oblique muscle 2 (6); muscle cell of dorsal oblique muscle 3 (1); muscle cell of dorsal oblique muscle 4 (4)

Genes expressed here (1):
- caps (capricious): (dorsal closure stage, in situ reporter) PMID:28305845; (embryonic stage 17, in situ reporter) PMID:28305845; 5 more

Further genes annotated to more specific terms (10):
- Nep4 (Neprilysin 4)
- mtSSB (mitochondrial single stranded DNA-binding protein)
- kn (knot)
- Ip6k (Inositol hexakisphosphate kinase)
- Zasp52 (Z band alternatively spliced PDZ-motif protein 52)
- ko (knockout)
- eve (even skipped)
- Kr (Kruppel)
- Ten-m (Tenascin major)
- nau (nautilus)
